Autoimmune Inner Ear disease
Homo sapiens, Enrichr library Rare Diseases GeneRIF ARCHS4 Predictions

Set type: genes associated with a disease
Resource: https://www.ncbi.nlm.nih.gov/gene/about-generif

Genes (200):
TYK2, PSTPIP1, CFP, FGR, ELL, LCP2, HRH2, ITGAM, HLA-A, ZDHHC18, NPL, IL17RA, SIPA1, PIK3AP1, SIRPB1, SMAP2, CCR1, MYO1G, EVI2B, LILRB1, HLA-B, ARHGAP30, SLC11A1, CYTH4, ADORA2A,
RIN3, ABTB1, NINJ1, CTSS, ATG16L2, FCGR2C, FPR2, TYROBP, AP5B1, LYN, FPR1, TBXAS1, CDC42SE1, MYO1F, VSIR, PTPN6, IL6R, TFEB, NFKB2, VAV1, RAPGEF1, PIK3CD, FERMT3, RASSF5, TGFB1,
LRRC25, PILRA, MYD88, CLEC7A, PTPRJ, NBEAL2, PIK3R5, SIRPA, SLC15A3, NCF2, CD14, ARHGAP9, GLT1D1, ARHGAP27, IRF5, STX11, CYBA, IL10RA, CLEC4E, GMIP, RELB, PARVG, FMNL1, SIRPB2, TRIM25,
EHBP1L1, GNAI2, GPSM3, NCF1, DOCK8, AKNA, C5AR1, PLCB2, ALOX5, TNFAIP2, NADK, TAGAP, CEACAM3, CD4, ARHGAP45, LSP1, ADGRE2, DOCK2, PPM1M, CORO1A, LCP1, VASP, GRK2, LAPTM5, NFAM1,
LRCH4, TLR4, ELF4, SBNO2, NCF1B, ARAP1, CYTH1, AQP9, BCL6, DOK3, OSCAR, OGFR, WAS, ARHGAP25, TNIP1, RAC2, TCIRG1, LILRA6, THEMIS2, NLRC5, CSK, DPEP2, MPEG1, RNF149, LGALS9,
HLA-E, RNF19B, MOB3A, TLR2, UNC93B1, BCL3, PTAFR, SHKBP1, SIGLEC14, ITGAX, TLR8, IRF1, STK40, TNFRSF10C, KDM6B, CD53, WIPF1, TREM1, LILRB3, ADAM8, CSF2RB, EMILIN2, SPI1, CCR5, PLEKHO2,
UNC13D, EHD1, NCF1C, TNFRSF1B, NCF4, RPS6KA1, PRKCD, SIGLEC9, LILRB2, IL4R, ABCA7, MX2, RHOG, HCLS1, SIGLEC5, TYMP, NOD2, RELT, AOAH, SELPLG, CHST15, ADCY7, PTPRC, P2RY13, MAN2B1,
TAP1, C3AR1, SLC43A2, LITAF, ARRB2, ADGRE5, ARHGEF1, TNFRSF14, MYO9B, STXBP2, HK3, ACSL1, APOBR, CCDC88B, NCKAP1L, STAT6, GBP2, APBB1IP, MGAT1, SH3BP1, EFHD2, PPP1R18, LILRA1, ARHGAP4, HCK
